# regulation of actin cytoskeleton organization (GO:0032956)

Organism: Caenorhabditis elegans
Source: WormEnrichr library GO Biological Process GeneRIF
Set type: genes linked to the term through PubMed papers that mention both

Genes (9):
cas-1, let-502, mrck-1, pak-1, par-2, par-6, pph-6, rab-5, sma-1
